Organism: Homo sapiens
Source: DISEASES (Jensen lab), knowledge channel; confidence from 1 to 5

Genes annotated directly (1):
- FOXL2 (forkhead box L2): confidence 5, MedlinePlus

Term: blepharophimosis, ptosis, and epicanthus inversus syndrome
A syndrome characterized by blepharophimosis, ptosis, epicanthus inversus, and telecanthus with (type I) or without (premature ovarian failure) that has material basis in heterozygous or rarely homozygous mutation in the FOXL2 gene on chromosome 3q22.3.
Identifier: DOID:14778
Synonyms: blepharophimosis, ptosis, and epicanthus inversus; blepharophimosis-ptosis-epicanthus inversus syndrome; blepharophimosis syndrome; BPES
Parent terms: is a autosomal genetic disease; is a blepharophimosis; is a Duane retraction syndrome; is a Urogenital Abnormalities; is a Skin Abnormalities
